Rac protein signal transduction
Homo sapiens, miEAA, miRPathDB GO Biological process mature

microRNAs (12):
- hsa-miR-1-3p
- hsa-miR-126-3p
- hsa-miR-132-3p
- hsa-miR-181a-5p
- hsa-miR-181b-5p
- hsa-miR-181c-5p
- hsa-miR-193a-3p
- hsa-miR-193b-3p
- hsa-miR-206
- hsa-miR-452-5p
- hsa-miR-4761-3p
- hsa-miR-892b
